iModulon: Superoxide iModulon
Species: Escherichia coli K-12 MG1655
Database: iModulonDB, dataset modulome
Regulator: SoxS
Function: Superoxide/nitric oxide sensing and removal, protection from organic solvents and antibiotics
Category: Redox Stress
Overlap with the known regulon: precision 33%, recall 74%
Method: independent component analysis of an RNA expression compendium
Expression variance explained: 0.16%

Member genes:
- decR (b0447): DNA-binding transcriptional activator DecR [Transcription]
- yjjW (b4379): putative glycyl-radical enzyme activating enzyme YjjW [Post-translational modification, protein turnover,and chaperones]
- yaaY (b0024): DUF2575 domain-containing protein YaaY [Function unknown]
- lpxC (b0096): UDP-3-O-acyl-N-acetylglucosamine deacetylase [Cell wall/membrane/envelope biogenesis]
- gcd (b0124): quinoprotein glucose dehydrogenase [Carbohydrate transport and metabolism]
- dgt (b0160): dGTP triphosphohydrolase [Nucleotide transport and metabolism]
- glnD (b0167): PII uridylyltransferase/uridylyl removing enzyme [Post-translational modification, protein turnover,and chaperones]
- map (b0168): methionine aminopeptidase [Amino acid transport and metabolism]
- paoB (b0285): aldehyde dehydrogenase, FAD-binding subunit [Nucleotide transport and metabolism]
- hemB (b0369): porphobilinogen synthase [Coenzyme transport and metabolism]
- ampH (b0376): peptidoglycan DD-carboxypeptidase/peptidoglycan DD-endopeptidase [Cell wall/membrane/envelope biogenesis]
- yaiA (b0389): protein YaiA [Function unknown]
- mdlA (b0448): ABC transporter family protein MdlA [Inorganic ion transport and metabolism]
- mdlB (b0449): ABC transporter family protein MdlB [Inorganic ion transport and metabolism]
- acrB (b0462): multidrug efflux pump RND permease AcrB [Defense mechanisms]
- acrA (b0463): multidrug efflux pump membrane fusion lipoprotein AcrA [Cell wall/membrane/envelope biogenesis]
- ybaL (b0478): putative transporter YbaL [Inorganic ion transport and metabolism]
- nfsB (b0578): NAD(P)H nitroreductase NfsB [Energy production and conversion]
- ybdO (b0603): putative LysR family DNA-binding transcriptional regulator YbdO [Transcription]
- dpiB (b0619): sensory histidine kinase DpiB [Signal transduction mechanisms]
- lipA (b0628): lipoyl synthase [Coenzyme transport and metabolism]
- fur (b0683): DNA-binding transcriptional dual regulator Fur [Transcription]
- fldA (b0684): flavodoxin 1 [Energy production and conversion]
- acrZ (b0762): multidrug efflux pump accessory protein AcrZ [Intracellular trafficking, secretion, and vesicular transport]
- ybhA (b0766): pyridoxal phosphate/fructose-1,6-bisphosphate phosphatase [Function unknown]
- ybiJ (b0802): DUF1471 domain-containing protein YbiJ [Function unknown]
- grxA (b0849): reduced glutaredoxin 1 [Post-translational modification, protein turnover,and chaperones]
- ybjC (b0850): DUF1418 domain-containing protein YbjC [Function unknown]
- nfsA (b0851): NADPH-dependent nitroreductase NfsA [Energy production and conversion]
- rimK (b0852): ribosomal protein S6 modification protein [Nucleotide transport and metabolism]
- ybjN (b0853): protein YbjN [Function unknown]
- ltaE (b0870): low-specificity L-threonine aldolase [Amino acid transport and metabolism]
- poxB (b0871): pyruvate oxidase [Energy production and conversion]
- pncB (b0931): nicotinate phosphoribosyltransferase [Nucleotide transport and metabolism]
- pqiA (b0950): intermembrane transport protein PqiA [Function unknown]
- pqiB (b0951): intermembrane transport protein PqiB [Secondary metabolites biosynthesis, transport, and catabolism]
- pqiC (b0952): intermembrane transport lipoprotein PqiC [Function unknown]
- opgC (b1047): protein required for succinyl modification of osmoregulated periplasmic glucans [Lipid transport and metabolism]
- mdtG (b1053): efflux pump MdtG [Amino acid transport and metabolism]
- acnA (b1276): aconitate hydratase 1 [Energy production and conversion]
- ribA (b1277): GTP cyclohydrolase 2 [Nucleotide transport and metabolism]
- ompN (b1377): outer membrane porin N [Cell wall/membrane/envelope biogenesis]
- ydbK (b1378): putative pyruvate-flavodoxin oxidoreductase [Energy production and conversion]
- ydcL (b1431): DUF3313 domain-containing lipoprotein YdcL [Cell wall/membrane/envelope biogenesis]
- hicB (b1438): antitoxin of the HicA-HicB toxin-antitoxin system [Transcription]
- yncD (b1451): putative TonB-dependent outer membrane receptor [Inorganic ion transport and metabolism]
- pptA (b1461): putative 4-oxalocrotonate tautomerase (4-OT) [Function unknown]
- nhoA (b1463): arylamine N-acetyltransferase [Secondary metabolites biosynthesis, transport, and catabolism]
- eamA (b1533): cysteine/O-acetylserine exporter EamA [Amino acid transport and metabolism]
- ydeE (b1534): dipeptide exporter [Amino acid transport and metabolism]
- fumC (b1611): fumarase C [Energy production and conversion]
- yebV (b1836): protein YebV [Function unknown]
- edd (b1851): phosphogluconate dehydratase [Amino acid transport and metabolism]
- zwf (b1852): NADP(+)-dependent glucose-6-phosphate dehydrogenase [Nucleotide transport and metabolism]
- yedX (b1970): hydroxyisourate hydrolase/transthyretin-related protein [Nucleotide transport and metabolism]
- nfo (b2159): endonuclease IV [Replication, recombination and repair]
- yeiI (b2160): putative sugar kinase YeiI [Carbohydrate transport and metabolism]
- yeiR (b2173): zinc-binding GTPase YeiR [Function unknown]
- lpxT (b2174): Kdo2-lipid A phosphotransferase [Lipid transport and metabolism]
- inaA (b2237): putative lipopolysaccharide kinase InaA [Signal transduction mechanisms]
- ligA (b2411): DNA ligase [Replication, recombination and repair]
- cysZ (b2413): sulfate:H(+) symporter [Amino acid transport and metabolism]
- yfgG (b2504): protein YfgG [Function unknown]
- mltF (b2558): membrane-bound lytic murein transglycosylase F [Cell wall/membrane/envelope biogenesis]
- ypjF (b2646): CP4-57 prophage; toxin of the YpjF-YfjZ toxin-antitoxin system [Function unknown]
- ygaY (b2681): putative transporter YgaY, N-terminal fragment [Amino acid transport and metabolism]
- idi (b2889): isopentenyl-diphosphate Delta-isomerase [Lipid transport and metabolism]
- fldB (b2895): flavodoxin 2 [Energy production and conversion]
- ygfZ (b2898): folate-binding protein [Function unknown]
- yggX (b2962): putative Fe(2(+))-trafficking protein [Energy production and conversion]
- mltC (b2963): membrane-bound lytic murein transglycosylase C [Cell wall/membrane/envelope biogenesis]
- yqgA (b2966): DUF554 domain-containing protein YqgA [Function unknown]
- tolC (b3035): outer membrane channel TolC [Cell wall/membrane/envelope biogenesis]
- rsmI (b3146): 16S rRNA 2'-O-ribose C1402 methyltransferase [Translation, ribosomal structure and biogenesis]
- yhbW (b3160): putative luciferase-like monooxygenase [Energy production and conversion]
- yhcN (b3238): DUF1471 domain-containing stress-induced protein YhcN [Function unknown]
- treF (b3519): cytoplasmic trehalase [Carbohydrate transport and metabolism]
- yhjB (b3520): putative DNA-binding transcriptional regulator YhjB [Transcription]
- eptB (b3546): Kdo2-lipid A phosphoethanolamine 7''-transferase [Function unknown]
- nepI (b3662): purine ribonucleoside exporter [Amino acid transport and metabolism]
- frvR (b3897): putative transcriptional regulator FrvR [Carbohydrate transport and metabolism]
- frvX (b3898): peptidase M42 family protein [Carbohydrate transport and metabolism]
- frvB (b3899): putative PTS enzyme IIBC component FrvB [Carbohydrate transport and metabolism]
- sodA (b3908): superoxide dismutase (Mn) [Inorganic ion transport and metabolism]
- kdgT (b3909): 2-dehydro-3-deoxy-D-gluconate:H(+) symporter [Intracellular trafficking, secretion, and vesicular transport]
- sbp (b3917): sulfate/thiosulfate ABC transporter periplasmic binding protein Sbp [Inorganic ion transport and metabolism]
- fpr (b3924): flavodoxin/ferredoxin-NADP(+) reductase [Energy production and conversion]
- pgi (b4025): glucose-6-phosphate isomerase [Nucleotide transport and metabolism]
- soxS (b4062): DNA-binding transcriptional dual regulator SoxS [Transcription]
- yjjI (b4380): DUF3029 domain-containing protein YjjI [Nucleotide transport and metabolism]
- rob (b4396): DNA-binding transcriptional dual regulator Rob [Transcription]
- yobH (b4536): protein YobH [Function unknown]
- ypeB (b4546): PF12843 family protein YpeB [Function unknown]
